Organism: Rattus norvegicus
Source: Gene Ontology annotations
Aspect: molecular function
Evidence codes: IBA biological aspect of ancestor; ISO sequence orthology

Genes annotated directly (3):
- Casq1 (calsequestrin 1): enables, IBA
- Casq2 (calsequestrin 2): enables, IBA; ISO
- Hrc: enables, ISO

GO term: calcium ion sequestering activity
Binding to a calcium ion to prevent it from interacting with other partners or to inhibit its localization to the area of the cell or complex where it is active.
Identifier: GO:0140314
Parent terms: is a metal ion sequestering activity
